SUMO transferase activity
Dictyostelium discoideum, Gene Ontology annotations

Catalysis of the transfer of SUMO from one protein to another via the reaction X-SUMO + Y = Y-SUMO + X, where both X-SUMO and Y-SUMO are covalent linkages.

Identifier: GO:0019789
Parent terms: is a ubiquitin-like protein transferase activity
Child terms with annotated genes: SUMO conjugating enzyme activity (2); SUMO ligase activity (3)
Aspect: molecular function
Evidence codes: IEA electronic annotation

Genes annotated directly (1):
- DDB_G0289341 (hypothetical protein): enables, IEA

Further genes annotated to more specific terms (4):
DDB_G0274743 DDB_G0280603 DDB_G0287153 ubc9
